Gene set: PMC4063414 F3
Species: Homo sapiens
Database: Enrichr library PFOCR Pathways 2023
Study: PMC4063414
Set type: genes read from a pathway figure of a published paper
Resource: https://pfocr.wikipathways.org/

Genes (9):
PHGDH, PGD, G6PD, PSAT1, G6PDX, PGAM1, PGLS, PSPH, RPIA
